Organism: Homo sapiens
Source: Probes & Drugs

Targets (4):
- PLAT (plasminogen activator, tissue type): biochemical pActivity 7.92
- PLAU (plasminogen activator, urokinase): biochemical pActivity 8.0
- REP: biochemical pActivity 4.56
- SERPINE1 (serpin family E member 1): biochemical pActivity 8.51

Compound: Penta-O-galloyl-β-D-glucose
